Organism: Caenorhabditis elegans
Source: WormEnrichr library Phenotypes WormBase 2018
Set type: genes associated with a phenotype

Genes (29):
- apr-1 (Adenomatous polyposis coli protein;Adenomatous polyposis coli protein-related protein 1)
- bar-1 (Beta-catenin/armadillo-related protein 1)
- ceh-10 (Homeobox protein ceh-10)
- che-13 (Intraflagellar transport protein che-13)
- egl-27 (Egg-laying defective protein 27;GATA-type domain-containing protein)
- egl-43 (Zinc finger protein egl-43)
- ham-1 (Stork-head box protein ham-1)
- hlh-14 (Helix-loop-helix protein 14)
- hlh-2 (Helix-loop-helix protein hlh-2)
- lit-1 (Serine/threonine kinase NLK)
- mab-5 (Homeobox protein mab-5)
- mau-1
- mec-3 (Mechanosensory protein 3)
- osm-6 (Intraflagellar transport protein 52 C-terminal domain-containing protein)
- polq-1 (DNA polymerase theta)
- pop-1 (Protein pop-1)
- R07B1.20 (ncRNA)
- rbbp-5 (Retinoblastoma-binding protein homolog 5)
- rpm-1 (E3 ubiquitin-protein ligase rpm-1)
- srf-4
- srf-8
- srf-9
- sydn-1 (Synaptic defective enhancer 1)
- tbx-2 (T-box protein 2)
- ten-1 (EGF-like domain-containing protein;Teneurin-1;Tox-GHH domain-containing protein)
- unc-14 (RUN domain-containing protein)
- unc-3 (Transcription factor unc-3)
- vab-15 (Homeobox protein vab-15)
- wrm-1 (Armadillo repeat-containing protein wrm-1)

Gene list: neuron development variant WBPhenotype:0000816
